Disease: Epilepsia Partialis Continua
Species: Homo sapiens
Database: Rat Genome Database disease ontology annotations
Description: A variant of epilepsy characterized by continuous focal jerking of a body part over a period of hours, days, or even years without spreading to other body regions. Contractions may be aggravated by movement and are reduced, but not abolished during sleep. ELECTROENCEPHALOGRAPHY demonstrates epileptiform (spike and wave) discharges over the hemisphere opposite to the affected limb in most instances. The repetitive movements may originate from the CEREBRAL CORTEX or from subcortical structures (e.g., BRAIN STEM; BASAL GANGLIA). This condition is associated with Russian Spring and Summer encephalitis (see ENCEPHALITIS, TICK BORNE); Rasmussen syndrome (see ENCEPHALITIS); MULTIPLE SCLEROSIS; DIABETES MELLITUS; BRAIN NEOPLASMS; and CEREBROVASCULAR DISORDERS. (From Brain, 1996 April;119(pt2):393-407; Epilepsia 1993;34;Suppl 1:S29-S36; and Adams et al., Principles of Neurology, 6th ed, p319)
Identifier: DOID:9006076
Synonyms: Chronic Progressive Epilepsia Partialis Continua; Kojevnikov's Epilepsies; Kojevnikov's Epilepsy; Kojevnikov Epilepsy; Kojewnikov's Epilepsy; Kojewnikov Epilepsy
Parent terms: is a status epilepticus
Evidence codes: IAGP association of genotype and phenotype

Genes annotated directly (2):
- PNPLA8 (patatin like domain 8, phospholipase A2): IAGP from ClinVar PMID:25741868
- POLG (DNA polymerase gamma, catalytic subunit): IAGP from ClinVar PMID:12210792; IAGP from ClinVar PMID:15477547
